Organism: Homo sapiens
Source: Harmonizome dataset GeneRIF Biological Term Annotations
Set type: biological term
Association: gene-biological term associations from literature-supported statements describing functions of genes
Measurement: association by literature curation

Genes (24):
ADM, ADRB1, AHSG, ALB, APLN, BDNF, CD209, CST3, FGF23, HMOX1, HTR1A, ICAM1, IFNL3, IL6, ITGA2B, LGALS3, MPO, NPPB, PKM, RETN, S100A9, TNFRSF11B, VDR, WFS1

Set: hospitalization
